Organism: Rattus norvegicus
Source: Gene Ontology annotations
Aspect: biological process
Evidence codes: IBA biological aspect of ancestor; IEA electronic annotation; ISO sequence orthology; ISS sequence or structural similarity

Genes annotated directly (4):
- Nudt19 (nudix hydrolase 19): involved in, ISS; IEA; ISO
- Vnn1 (vanin 1): involved in, IEA; ISO
- Nudt7 (nudix hydrolase 7): acts upstream of or within, ISO | involved in, IBA; ISO
- Nudt8 (nudix hydrolase 8): involved in, ISO

GO term: coenzyme A catabolic process
The chemical reactions and pathways resulting in the breakdown of coenzyme A, 3'-phosphoadenosine-(5')diphospho(4')pantatheine, an acyl carrier in many acylation and acyl-transfer reactions in which the intermediate is a thiol ester.
Identifier: GO:0015938
Synonyms: CoA catabolism; coenzyme A breakdown; coenzyme A catabolism; coenzyme A degradation
Parent terms: is a coenzyme A metabolic process; is a sulfur compound catabolic process; is a purine-containing compound catabolic process; is a nucleoside phosphate catabolic process
